Organism: Canis lupus familiaris
Source: Gene Ontology annotations
Aspect: molecular function
Evidence codes: IBA biological aspect of ancestor; IEA electronic annotation

Genes annotated directly (3):
- ALOX12: enables, IBA
- LOC119871841 (polyunsaturated fatty acid (12S)/(13S)-lipoxygenase, epidermal-type-like): enables, IBA
- ALOX15: enables, IEA; IBA

GO term: arachidonate 15-lipoxygenase activity
Catalysis of the reaction: arachidonate + O2 = (5Z,8Z,11Z,13E)-(15S)-15-hydroperoxyicosa-5,8,11,13-tetraenoate.
Identifier: GO:0050473
Parent terms: is a oxidoreductase activity, acting on single donors with incorporation of molecular oxygen, incorporation of two atoms of oxygen
